Relations of Homo sapiens C1orf226 in curated interaction databases, through Pathway Commons

C1orf226 interacts with ANPEP (BioGRID) [PMID 34709727]; AP2B1 (BioGRID) [PMID 34079125]; AP2M1 (IntAct/BioGRID) [PMID 26186194, 28514442, 33961781]; BRD2 (BioGRID) [PMID 31753913]; BRD3 (BioGRID) [PMID 31753913]; BRD4 (BioGRID) [PMID 30554943]; BTRC (BioGRID) [PMID 25900982]; CFTR (IntAct) [PMID 36012204]; CLTA (BioGRID) [PMID 34079125]; CLTB (BioGRID) [PMID 34079125]; DYRK1A (BioGRID) [PMID 31024071]; ENTHD1 (BioGRID) [PMID 33961781]; EPHA5 (IntAct/BioGRID) [PMID 35384245]; ESR2 (BioGRID) [PMID 29509190]; FAM133A (BioGRID) [PMID 33961781]; FGFR1 (IntAct/BioGRID) [PMID 35384245]; FLOT1 (BioGRID) [PMID 34079125]; FYN (BioGRID) [PMID 33961781]; GJA1 (BioGRID) [PMID 34079125]; HRAS (BioGRID) [PMID 30639242]; KCNK3 (IntAct) [PMID 36012204]; KIF14 (BioGRID) [PMID 31586073]; KRAS (BioGRID) [PMID 34079125]; LAMTOR1 (BioGRID) [PMID 34079125]; MYH13 (IntAct/BioGRID) [PMID 26496610].
C1orf226 interacts with NAF1 (IntAct/BioGRID) [PMID 26496610]; NKAP (IntAct/BioGRID) [PMID 28514442, 33961781]; NOS1 (BioGRID) [PMID 33961781]; NTRK1 (IntAct/BioGRID) [PMID 35384245]; NTRK3 (IntAct/BioGRID) [PMID 35384245]; OCLN (BioGRID) [PMID 34079125]; PIPSL (BioGRID) [PMID 33961781]; PLK1 (IntAct/BioGRID) [PMID 25659891, 28514442, 32707033, 33961781]; PLK2 (IntAct/BioGRID) [PMID 26496610]; PTPRH (IntAct/BioGRID) [PMID 27880917]; PTPRJ (IntAct/BioGRID) [PMID 27880917]; RAC1 (BioGRID) [PMID 31871319]; RAC3 (BioGRID) [PMID 31871319]; RHOF (BioGRID) [PMID 31871319]; RHOG (BioGRID) [PMID 31871319]; RHOH (BioGRID) [PMID 31871319]; RHOJ (BioGRID) [PMID 31871319]; RHOQ (BioGRID) [PMID 31871319]; RHOU (BioGRID) [PMID 31871319]; RND3 (BioGRID) [PMID 31871319]; RNPS1 (BioGRID) [PMID 33961781]; RP9 (BioGRID) [PMID 33961781]; SCRIB (BioGRID) [PMID 33961781]; SDC3 (BioGRID) [PMID 27880917]; SMAP2 (BioGRID) [PMID 29395067].
C1orf226 interacts with STX6 (BioGRID) [PMID 34079125]; STX7 (BioGRID) [PMID 34079125]; VIRMA (BioGRID) [PMID 29507755]; YWHAG (IntAct) [PMID 28514442]; ZCCHC10 (BioGRID) [PMID 33961781].